Organism: Homo sapiens
Source: Probes & Drugs

Targets (4):
- CHRNA3 (cholinergic receptor nicotinic alpha 3 subunit): cellular pActivity 9.15
- CHRNA4 (cholinergic receptor nicotinic alpha 4 subunit): cellular pActivity 9.68
- CHRNB2 (cholinergic receptor nicotinic beta 2 subunit): cellular pActivity 9.68
- CHRNB4 (cholinergic receptor nicotinic beta 4 subunit): cellular pActivity 9.15

Compound: HOMOEPIBATIDINE
